# Runx1 (runt related transcription factor 1) (part 5 of 5)

Organism: Mus musculus
Source: TFLink, small- and large-scale evidence

Targets, continued:
Snrnp35, Snrnp40, Snrnp48, Snrnp70, Snrpa, Snrpa1, Snrpb, Snrpb2, Snrpc, Snrpd1, Snrpd2, Snrpd3, Snrpe, Snrpf, Snrpg, Snrpn, Snta1, Sntb1, Sntb2, Sntg1, Sntg2, Snu13, Snupn, Snw1, Snx1,
Snx10, Snx11, Snx12, Snx13, Snx14, Snx15, Snx16, Snx17, Snx18, Snx19, Snx2, Snx20, Snx21, Snx22, Snx24, Snx25, Snx27, Snx29, Snx3, Snx30, Snx31, Snx32, Snx33, Snx4, Snx5,
Snx6, Snx7, Snx8, Snx9, Soat1, Soat2, Sobp, Socs1, Socs2, Socs3, Socs4, Socs5, Socs6, Socs7, Sod1, Sod2, Sod3, Sohlh1, Sohlh2, Son, Sorbs1, Sorbs2, Sorbs3, Sorcs1, Sorcs2,
Sorcs3, Sord, Sorl1, Sort1, Sos1, Sos2, Sowaha, Sowahb, Sowahc, Sowahd, Sox1, Sox10, Sox11, Sox12, Sox13, Sox14, Sox15, Sox17, Sox18, Sox21, Sox30, Sox4, Sox5, Sox6, Sox7,
Sox8, Sox9, Sp1, Sp100, Sp110, Sp2, Sp3, Sp4, Sp5, Sp6, Sp7, Sp8, Sp9, Spa17, Spaca1, Spaca3, Spaca4, Spaca6, Spaca7b, Spaca9, Spag1, Spag16, Spag17, Spag4, Spag5,
Spag6, Spag7, Spag8, Spag9, Sparc, Sparcl1, Spart, Spast, Spata1, Spata13, Spata17, Spata18, Spata2, Spata20, Spata21, Spata22, Spata24, Spata25, Spata2l, Spata3, Spata31d1a, Spata31d1b, Spata31d1e, Spata31e2, Spata32,
Spata33, Spata4, Spata45, Spata46, Spata6, Spata6l, Spata7, Spats1, Spats2, Spats2l, Spc24, Spc25, Spcs1, Spcs2, Spcs3, Spdef, Spdl1, Spdya, Spdye4b, Spdye4c, Specc1, Specc1l, Speer3, Speer4c1, Speer4f1,
Speer4f2, Spef1, Spef1l, Spef2, Speg, Spem1, Spem2, Spesp1, Spg11, Spg21, Spg7, Sphk1, Sphk2, Sphkap, Spi1, Spic, Spice1, Spidr, Spin1, Spin4, Spindoc, Spink10, Spink12, Spink2, Spink4,
Spink6, Spint1, Spint2, Spire1, Spire2, Spmap2, Spmap2l, Spmip1, Spmip10, Spmip11, Spmip2, Spmip6, Spmip7, Spmip8, Spn, Spns1, Spns2, Spns3, Spo11, Spocd1, Spock1, Spock2, Spock3, Spon1, Spon2,
Spop, Spopfm1, Spopl, Spout1, Spp1, Sppl2a, Sppl2b, Sppl3, Spr, Spred1, Spred2, Spred3, Spring1, Sprn, Sprr1a, Sprr1b, Sprr2h, Sprr2k, Sprtn, Spry1, Spry2, Spry4, Spryd3, Spryd4, Spryd7,
Spsb1, Spsb2, Spsb3, Spsb4, Spta1, Sptan1, Sptb, Sptbn1, Sptbn4, Sptlc1, Sptlc2, Sptssa, Sptssb, Spty2d1, Spx, Spz1, Sqle, Sqor, Sqstm1, Sra1, Srbd1, Src, Srcap, Srcin1, Srd5a1,
Srd5a2, Srd5a3, Srebf1, Srebf2, Srek1ip1, Srf, Srfbp1, Srgap1, Srgap2, Srgap3, Srgn, Sri, Srl, Srm, Srms, Srp14, Srp19, Srp68, Srp72, Srp9, Srpk1, Srpk2, Srpk3, Srpra, Srprb,
Srpx, Srpx2, Srr, Srrd, Srrm1, Srrm2, Srrm3, Srrm4, Srrt, Srsf1, Srsf10, Srsf11, Srsf12, Srsf2, Srsf3, Srsf4, Srsf5, Srsf6, Srsf7, Srsf9, Srxn1, Ss18, Ss18l1, Ss18l2, Ssb,
Ssbp1, Ssbp2, Ssbp3, Ssbp4, Ssc4d, Ssc5d, Ssh1, Ssh2, Ssh3, Ssmem1, Ssna1, Sspn, Sspo, Ssr1, Ssr2, Ssr3, Ssr4, Ssrp1, Sst, Sstr1, Sstr2, Sstr3, Sstr4, Sstr5, Ssu2,
Ssu72, Ssx2ip, Ssxb8, St13, St14, St18, St3gal1, St3gal2, St3gal3, St3gal4, St3gal5, St3gal6, St6gal1, St6gal2, St6galnac2, St6galnac3, St6galnac4, St6galnac5, St6galnac6, St7, St7l, St8sia1, St8sia2, St8sia3, St8sia4,
St8sia5, St8sia6, Stab1, Stab2, Stac, Stac2, Stac3, Stag1, Stag2, Stag3, Stam, Stam2, Stambp, Stambpl1, Stap1, Stap2, Stard10, Stard13, Stard3, Stard3nl, Stard4, Stard5, Stard6, Stard7, Stard8,
Stard9, Stat3, Stat5a, Stat5b, Stat6, Stau1, Stau2, Stbd1, Stc1, Stc2, Steap1, Steap2, Steap3, Steap4, Stfa3, Stil, Stim1, Stim2, Stimate, Sting1, Stip1, Stk10, Stk11, Stk11ip, Stk16,
Stk17b, Stk24, Stk25, Stk26, Stk3, Stk31, Stk32a, Stk32b, Stk32c, Stk33, Stk35, Stk36, Stk38, Stk38l, Stk39, Stk4, Stk40, Stkld1, Stmn1, Stmn2, Stmn3, Stmn4, Stmnd1, Stn1, Stom,
Stoml1, Stoml2, Ston1, Ston2, Stox1, Stox2, Stpg1, Stpg2, Stpg3, Stpg4, Stra6, Stra6l, Stra8, Strada, Stradb, Strap, Strbp, Strip1, Strip2, Strn3, Strn4, Stt3a, Stt3b, Stub1, Stum,
Stx11, Stx12, Stx16, Stx17, Stx18, Stx19, Stx1a, Stx1b, Stx2, Stx3, Stx4a, Stx5a, Stx6, Stx7, Stx8, Stxbp1, Stxbp2, Stxbp3, Stxbp4, Stxbp5, Stxbp5l, Stxbp6, Styk1, Styx, Styxl1,
Styxl2, Sub1, Sucla2, Suclg1, Suclg2, Sucnr1, Suco, Suds3, Sufu, Sugct, Sugp1, Sugp2, Sugt1, Sulf1, Sulf2, Sult1a1, Sult2a4, Sult2b1, Sult4a1, Sult5a1, Sult6b1, Sult6b2, Sumf1, Sumf2, Sumo1,
Sumo2, Sumo3, Sun1, Sun2, Sun3, Suox, Supt16, Supt20, Supt3, Supt4a, Supt5, Supt6, Supt7l, Supv3l1, Surf1, Surf2, Surf4, Surf6, Susd1, Susd2, Susd3, Susd4, Susd5, Susd6, Suv39h1,
Suv39h2, Suz12, Sv2a, Sv2b, Sv2c, Sval2, Svbp, Svep1, Svil, Svip, Svop, Svopl, Svs3a, Swap70, Swi5, Swsap1, Swt1, Syap1, Syce1, Syce2, Syce3, Sycn, Sycp2, Sycp2l, Sycp3,
Syde1, Syde2, Syf2, Syk, Sympk, Syn1, Syn2, Syn3, Syna, Sync, Syncrip, Syndig1, Syndig1l, Syne1, Syne2, Syne3, Syne4, Syngap1, Syngr1, Syngr2, Syngr3, Syngr4, Synj1, Synj2, Synj2bp,
Synm, Synpo, Synpo2, Synpo2l, Synpr, Synrg, Syp, Sypl1, Sypl2, Sys1, Syt1, Syt10, Syt11, Syt12, Syt13, Syt14, Syt15, Syt16, Syt2, Syt3, Syt5, Syt6, Syt7, Syt8, Syt9,
Sytl1, Sytl2, Sytl3, Syvn1, Szrd1, Szt2, T, Taar4, Taar6, Tab1, Tab2, Tab3, Tac1, Tac4, Tacc1, Tacc2, Tacc3, Taco1, Tacr1, Tacr2, Tacr3, Tada1, Tada2a, Tada2b, Tada3,
Taf1, Taf10, Taf11, Taf12, Taf13, Taf15, Taf1a, Taf1b, Taf1c, Taf1d, Taf3, Taf4, Taf4b, Taf5, Taf5l, Taf6, Taf6l, Taf7, Taf7l, Taf7l2, Taf8, Taf9, Taf9b, Tafa2, Tafa3,
Tafa4, Tafa5, Tagap, Tagap1, Tagln, Tagln2, Tagln3, Tal1, Tal2, Taldo1, Tamalin, Tamm41, Tanc1, Tanc2, Tango2, Tango6, Tank, Taok1, Taok2, Taok3, Tap1, Tap2, Tapbp, Tapbpl, Tapt1,
Tarbp1, Tarbp2, Tardbp, Tarm1, Tars1, Tars2, Tars3, Tas1r1, Tas2r106, Tas2r109, Tas2r116, Tas2r13, Tas2r139, Tas2r41, Tas2r7, Tasor, Tasor2, Tasp1, Tatdn1, Tatdn2, Tatdn3, Tax1bp1, Tax1bp3, Taz, Tbata,
Tbc1d1, Tbc1d10a, Tbc1d10b, Tbc1d10c, Tbc1d12, Tbc1d13, Tbc1d14, Tbc1d15, Tbc1d16, Tbc1d17, Tbc1d19, Tbc1d2, Tbc1d20, Tbc1d22a, Tbc1d22b, Tbc1d23, Tbc1d24, Tbc1d25, Tbc1d2b, Tbc1d30, Tbc1d31, Tbc1d32, Tbc1d4, Tbc1d5, Tbc1d7,
Tbc1d8, Tbc1d8b, Tbc1d9, Tbc1d9b, Tbca, Tbcb, Tbcc, Tbccd1, Tbcd, Tbce, Tbcel, Tbck, Tbk1, Tbkbp1, Tbl1x, Tbl1xr1, Tbl2, Tbl3, Tbp, Tbpl1, Tbr1, Tbrg1, Tbrg4, Tbx1, Tbx15,
Tbx18, Tbx19, Tbx2, Tbx20, Tbx21, Tbx22, Tbx3, Tbx4, Tbx5, Tbx6, Tbxa2r, Tbxas1, Tc2n, Tcaf1, Tcaf2, Tcaim, Tcam1, Tcap, Tcea1, Tcea2, Tcea3, Tceal1, Tceal3, Tceal8, Tceal9,
Tceanc, Tceanc2, Tcerg1, Tcerg1l, Tcf12, Tcf15, Tcf19, Tcf20, Tcf23, Tcf24, Tcf25, Tcf3, Tcf4, Tcf7, Tcf7l2, Tcfl5, Tchp, Tcim, Tcirg1, Tcl1, Tcl1b1, Tcl1b2, Tcn2, Tcof1, Tcp1,
Tcp11, Tcp11l1, Tcp11l2, Tcstv6a, Tcta, Tcte2, Tcte3, Tctn1, Tctn3, Tdg, Tdh, Tdo2, Tdp1, Tdp2, Tdpoz8, Tdrd1, Tdrd12, Tdrd3, Tdrd5, Tdrd6, Tdrd7, Tdrd9, Tdrkh, Tdrp, Tead2,
Tead3, Tec, Tecpr1, Tecpr2, Tecr, Tedc1, Tedc2, Teddm1a, Teddm2, Tef, Tefm, Tek, Tekt1, Tekt2, Tekt3, Tekt5, Tektl1, Telo2, Ten1, Tenm1, Tenm2, Tenm3, Tenm4, Tent2, Tent4a,
Tent4b, Tent5a, Tent5b, Tent5c, Tent5d, Tep1, Tepsin, Terb1, Terb2, Terf1, Terf2, Terf2ip, Tert, Tes, Tesc, Tescl, Tesk1, Tesk2, Tesmin, Tespa1, Tet1, Tet2, Tet3, Tex10, Tex101,
Tex11, Tex12, Tex14, Tex15, Tex16, Tex19.1, Tex2, Tex22, Tex26, Tex261, Tex264, Tex29, Tex30, Tex44, Tex47, Tex48, Tex50, Tex9, Tfam, Tfap2c, Tfap2d, Tfap2e, Tfap4, Tfb1m, Tfb2m,
Tfcp2, Tfcp2l1, Tfdp1, Tfdp2, Tfe3, Tfeb, Tfec, Tff1, Tff2, Tfg, Tfip11, Tfpi, Tfpt, Tfr2, Tfrc, Tg, Tgds, Tgfa, Tgfb1, Tgfb1i1, Tgfb2, Tgfb3, Tgfbi, Tgfbr1, Tgfbr2,
Tgfbr3, Tgfbr3l, Tgfbrap1, Tgif1, Tgif2, Tgm1, Tgm2, Tgm4, Tgoln1, Tgs1, Tgtp1, Tgtp2, Th, Tha1, Thada, Thap1, Thap11, Thap12, Thap2, Thap3, Thap4, Thap7, Thbd, Thbs1, Thbs2,
Thbs3, Thbs4, Them4, Them5, Them6, Them7, Themis, Themis2, Themis3, Thg1l, Thnsl1, Thnsl2, Thoc1, Thoc2, Thoc2l, Thoc3, Thoc6, Thoc7, Thop1, Thra, Thrap3, Thrb, Thsd1, Thsd4, Thsd7a,
Thsd7b, Thtpa, Thumpd1, Thumpd2, Thumpd3, Thy1, Thyn1, Tia1, Tial1, Tiam1, Tiam2, Ticam1, Ticam2, Ticrr, Tie1, Tifa, Tifab, Tigar, Tigd2, Tigd3, Tigd5, Tigit, Timcc, Timd5, Timeless,
Timm10, Timm10b, Timm13, Timm17a, Timm17b, Timm21, Timm22, Timm23, Timm29, Timm44, Timm50, Timm8a1, Timm8a2, Timm8b, Timm9, Timmdc1, Timp1, Timp2, Timp3, Timp4, Tinag, Tinagl1, Tinf2, Tiparp, Tipin,
Tiprl, Tirap, Tjap1, Tjp1, Tjp2, Tjp3, Tk1, Tk2, Tkfc, Tkt, Tktl1, Tktl2, Tlcd1, Tlcd2, Tlcd3a, Tlcd3b, Tlcd4, Tlcd5, Tldc2, Tle1, Tle2, Tle3, Tle4, Tle5, Tle6,
Tle7, Tlk1, Tlk2, Tll1, Tll2, Tln1, Tln2, Tlnrd1, Tlr1, Tlr12, Tlr13, Tlr2, Tlr3, Tlr4, Tlr5, Tlr6, Tlr7, Tlr8, Tlr9, Tlx2, Tlx3, Tm2d1, Tm2d2, Tm2d3, Tm4sf1,
Tm4sf19, Tm4sf5, Tm6sf1, Tm6sf2, Tm7sf2, Tm7sf3, Tm9sf1, Tm9sf2, Tm9sf3, Tm9sf4, Tma16, Tma7, Tmbim1, Tmbim4, Tmbim6, Tmbim7, Tmc2, Tmc3, Tmc4, Tmc5, Tmc6, Tmc7, Tmc8, Tmcc1, Tmcc2,
Tmcc3, Tmco1, Tmco2, Tmco4, Tmco5a, Tmco5b, Tmco6, Tmed1, Tmed10, Tmed2, Tmed3, Tmed4, Tmed5, Tmed6, Tmed7, Tmed8, Tmed9, Tmeff1, Tmeff2, Tmem100, Tmem101, Tmem106a, Tmem106b, Tmem106c, Tmem107,
Tmem108, Tmem109, Tmem11, Tmem114, Tmem115, Tmem116, Tmem117, Tmem119, Tmem120a, Tmem120b, Tmem121, Tmem121b, Tmem123, Tmem125, Tmem126a, Tmem126b, Tmem127, Tmem128, Tmem129, Tmem130, Tmem131, Tmem131l, Tmem132a, Tmem132b, Tmem132c,
Tmem132d, Tmem132e, Tmem135, Tmem138, Tmem139, Tmem140, Tmem141, Tmem143, Tmem144, Tmem145, Tmem147, Tmem14a, Tmem14c, Tmem150a, Tmem150b, Tmem150c, Tmem151a, Tmem151b, Tmem154, Tmem156, Tmem158, Tmem160, Tmem161a, Tmem161b, Tmem163,
Tmem164, Tmem165, Tmem167, Tmem167b, Tmem168, Tmem169, Tmem170, Tmem170b, Tmem171, Tmem174, Tmem175, Tmem176a, Tmem176b, Tmem177, Tmem178, Tmem178b, Tmem179, Tmem179b, Tmem18, Tmem181a, Tmem182, Tmem183a, Tmem184a, Tmem184b, Tmem184c,
Tmem185a, Tmem185b, Tmem186, Tmem19, Tmem191, Tmem192, Tmem196, Tmem198, Tmem198b, Tmem200a, Tmem200b, Tmem200c, Tmem201, Tmem203, Tmem204, Tmem205, Tmem208, Tmem209, Tmem210, Tmem212, Tmem213, Tmem214, Tmem215, Tmem216, Tmem217,
Tmem217b, Tmem218, Tmem219, Tmem220, Tmem221, Tmem222, Tmem223, Tmem229a, Tmem229b, Tmem230, Tmem231, Tmem232, Tmem233, Tmem234, Tmem235, Tmem236, Tmem237, Tmem238, Tmem239, Tmem240, Tmem242, Tmem243, Tmem245, Tmem247, Tmem248,
Tmem25, Tmem253, Tmem255a, Tmem255b, Tmem256, Tmem258, Tmem259, Tmem26, Tmem260, Tmem263, Tmem265, Tmem266, Tmem267, Tmem268, Tmem269, Tmem270, Tmem271rt, Tmem273, Tmem274, Tmem275, Tmem33, Tmem35b, Tmem37, Tmem38a, Tmem38b,
Tmem39a, Tmem39b, Tmem40, Tmem41a, Tmem41b, Tmem42, Tmem43, Tmem44, Tmem45a, Tmem45b, Tmem47, Tmem50a, Tmem50b, Tmem51, Tmem52, Tmem53, Tmem54, Tmem59, Tmem59l, Tmem60, Tmem62, Tmem63a, Tmem63b, Tmem63c, Tmem64,
Tmem65, Tmem67, Tmem68, Tmem69, Tmem70, Tmem71, Tmem72, Tmem74, Tmem74b, Tmem79, Tmem80, Tmem82, Tmem86a, Tmem86b, Tmem87a, Tmem87b, Tmem88, Tmem89, Tmem8b, Tmem9, Tmem91, Tmem94, Tmem97, Tmem98, Tmem9b,
Tmf1, Tmie, Tmigd1, Tmigd3, Tmod1, Tmod2, Tmod3, Tmod4, Tmpo, Tmppe, Tmprss11a, Tmprss11b, Tmprss11d, Tmprss11f, Tmprss11g, Tmprss12, Tmprss13, Tmprss15, Tmprss2, Tmprss3, Tmprss4, Tmprss7, Tmprss9, Tmsb10, Tmsb15b1,
Tmsb15l, Tmsb4x, Tmt1a, Tmt1a3, Tmtc1, Tmtc2, Tmtc3, Tmtc4, Tmub1, Tmub2, Tmx1, Tmx2, Tmx3, Tmx4, Tnc, Tnf, Tnfaip1, Tnfaip2, Tnfaip3, Tnfaip6, Tnfaip8, Tnfaip8l1, Tnfaip8l2, Tnfaip8l3, Tnfrsf10b,
Tnfrsf11a, Tnfrsf11b, Tnfrsf12a, Tnfrsf13b, Tnfrsf13c, Tnfrsf14, Tnfrsf17, Tnfrsf18, Tnfrsf19, Tnfrsf1a, Tnfrsf21, Tnfrsf22, Tnfrsf23, Tnfrsf25, Tnfrsf26, Tnfrsf4, Tnfrsf8, Tnfrsf9, Tnfsf10, Tnfsf11, Tnfsf12, Tnfsf13, Tnfsf13b, Tnfsf14, Tnfsf18,
Tnfsf4, Tnfsf8, Tnfsf9, Tnfsfm13, Tnik, Tnip1, Tnip2, Tnip3, Tnk1, Tnk2, Tnks, Tnks2, Tnnc1, Tnnc2, Tnni1, Tnni2, Tnni3, Tnni3k, Tnnt1, Tnnt2, Tnp2, Tnpo1, Tnpo2, Tnpo3, Tnr,
Tnrc18, Tnrc6a, Tnrc6b, Tnrc6c, Tns1, Tns2, Tns3, Tns4, Tob1, Tob2, Toe1, Togaram1, Togaram2, Tollip, Tom1, Tom1l1, Tom1l2, Tomm20, Tomm20l, Tomm22, Tomm34, Tomm40, Tomm40l, Tomm5, Tomm6,
Tomm7, Tomm70a, Tomt, Top1, Top1mt, Top2a, Top2b, Top3a, Top3b, Top6bl, Topaz1, Topbp1, Topors, Tor1a, Tor1aip1, Tor1aip2, Tor1b, Tor2a, Tor3a, Tor4a, Tox, Tox2, Tox3, Tox4, Tp63,
Tpbg, Tpbpa, Tpcn1, Tpcn2, Tpd52, Tpd52l1, Tpd52l2, Tpgs1, Tpgs2, Tph1, Tph2, Tpi1, Tpk1, Tpm1, Tpm2, Tpm3, Tpm4, Tpmt, Tpp1, Tpp2, Tppp, Tppp3, Tpr, Tpra1, Tprg1l,
Tprkb, Tprn, Tpsab1, Tpsb2, Tpsg1, Tpst1, Tpst2, Tpt1, Tpte, Tpx2, Tra2a, Tra2b, Trabd, Trabd2b, Tradd, Traf1, Traf2, Traf3, Traf3ip2, Traf3ip3, Traf4, Traf5, Traf6, Traf7, Trafd1,
Traip, Traj11, Traj12, Traj13, Traj15, Traj16, Traj17, Traj18, Traj19, Traj2, Traj20, Traj21, Traj22, Traj23, Traj24, Traj27, Traj3, Traj30, Traj31, Traj32, Traj33, Traj35, Traj37, Traj39, Traj4,
Traj41, Traj42, Traj43, Traj48, Traj49, Traj5, Traj50, Traj52, Trak1, Trak2, Tram1, Tram2, Trank1, Trap1, Trappc1, Trappc10, Trappc11, Trappc12, Trappc13, Trappc14, Trappc2, Trappc2b, Trappc2l, Trappc3, Trappc3l,
Trappc4, Trappc5, Trappc6a, Trappc6b, Trappc8, Trappc9, Trarg1, Trat1, Trav1, Trav10d, Trav10n, Trav12-1, Trav12-2, Trav12-3, Trav13-1, Trav13-2, Trav13-5, Trav13d-4, Trav13n-4, Trav14-1, Trav14-3, Trav14d-3-dv8, Trav14n-3, Trav15-1-dv6-1, Trav16,
Trav16d-dv11, Trav16n, Trav17, Trav18, Trav19, Trav2, Trav23, Trav3-3, Trav3-4, Trav4-4-dv10, Trav5-1, Trav5-4, Trav6-1, Trav6-2, Trav6-4, Trav6-7-dv9, Trav6d-3, Trav6d-4, Trav6n-5, Trav6n-6, Trav7-1, Trav8d-2, Trav8n-2, Trav9-2, Trbc1,
Trbc2, Trbj1-1, Trbj1-2, Trbj1-4, Trbj1-5, Trbj1-6, Trbj1-7, Trbj2-1, Trbj2-2, Trbj2-5, Trbj2-7, Trbv1, Trbv12-1, Trbv12-2, Trbv13-2, Trbv13-3, Trbv14, Trbv15, Trbv16, Trbv17, Trbv19, Trbv2, Trbv20, Trbv21, Trbv23,
Trbv3, Trbv31, Trbv5, Trcg1, Trdc, Trdj1, Trdj2, Trdmt1, Trdv1, Trdv2-1, Trdv2-2, Trdv4, Trdv5, Treh, Trem1, Trem2, Trem3, Treml2, Treml4, Treml6, Trex1, Trex2, Trf, Trgc1, Trgc4,
Trgj2, Trgj3, Trgj4, Trgv1, Trgv2, Trgv3, Trgv4, Trgv6, Trgv7, Trh, Trhde, Triap1, Trib1, Trib2, Trib3, Tril, Trim10, Trim11, Trim12a, Trim12c, Trim13, Trim14, Trim15, Trim16, Trim17,
Trim2, Trim21, Trim23, Trim24, Trim25, Trim26, Trim27, Trim28, Trim29, Trim3, Trim30a, Trim30b, Trim30d, Trim32, Trim34a, Trim34b, Trim35, Trim36, Trim37, Trim39, Trim41, Trim44, Trim45, Trim46, Trim47,
Trim5, Trim52, Trim54, Trim56, Trim58, Trim59, Trim6, Trim62, Trim65, Trim66, Trim67, Trim68, Trim69, Trim7, Trim71, Trim72, Trim8, Trim80, Trim9, Trio, Triobp, Trip10, Trip11, Trip12, Trip13,
Trip4, Trip6, Triqk, Trir, Trit1, Trmo, Trmt1, Trmt10a, Trmt10b, Trmt10c, Trmt11, Trmt112, Trmt13, Trmt1l, Trmt2a, Trmt2b, Trmt44, Trmt5, Trmt6, Trmt61a, Trmt9b, Trmu, Trnau1ap, Trnp1, Trnt1,
Tro, Troap, Trp53, Trp53bp1, Trp53bp2, Trp53i11, Trp53i13, Trp53inp1, Trp53inp2, Trp53rka, Trp53rkb, Trp73, Trpa1, Trpc1, Trpc2, Trpc3, Trpc4, Trpc4ap, Trpc5, Trpc6, Trpc7, Trpm1, Trpm2, Trpm3, Trpm4,
Trpm5, Trpm6, Trpm7, Trpm8, Trps1, Trpt1, Trpv1, Trpv2, Trpv3, Trpv4, Trpv5, Trrap, Trub1, Trub2, Tsacc, Tsc1, Tsc2, Tsc22d1, Tsc22d2, Tsc22d3, Tsc22d4, Tsen15, Tsen2, Tsen34, Tsen54,
Tsfm, Tsg101, Tsga10, Tsga10ip, Tsga13, Tshb, Tshr, Tshz1, Tshz2, Tshz3, Tsks, Tsku, Tsn, Tsnax, Tsnaxip1, Tspan1, Tspan10, Tspan11, Tspan12, Tspan13, Tspan14, Tspan15, Tspan17, Tspan18, Tspan2,
Tspan3, Tspan31, Tspan32, Tspan33, Tspan4, Tspan5, Tspan6, Tspan7, Tspan8, Tspan9, Tspear, Tspo, Tspo2, Tspoap1, Tspyl1, Tspyl2, Tspyl3, Tspyl4, Tspyl5, Tsr1, Tsr2, Tsr3, Tssc4, Tssk2, Tssk3,
Tssk6, Tst, Tstd1, Tstd2, Tstd3, Ttbk1, Ttbk2, Ttc1, Ttc12, Ttc13, Ttc14, Ttc16, Ttc17, Ttc19, Ttc21a, Ttc21b, Ttc23, Ttc23l, Ttc24, Ttc27, Ttc28, Ttc3, Ttc32, Ttc33, Ttc34,
Ttc38, Ttc39a, Ttc39b, Ttc39c, Ttc39d, Ttc4, Ttc41, Ttc5, Ttc6, Ttc7, Ttc7b, Ttc8, Ttc9, Ttc9b, Ttc9c, Ttf1, Ttf2, Tti1, Tti2, Ttk, Ttl, Ttll1, Ttll10, Ttll11, Ttll12,
Ttll13, Ttll3, Ttll4, Ttll5, Ttll6, Ttll7, Ttll8, Ttll9, Ttn, Ttpa, Ttpal, Ttr, Ttyh1, Ttyh2, Ttyh3, Tub, Tuba1a, Tuba1b, Tuba1c, Tuba3a, Tuba4a, Tuba8, Tubb1, Tubb2a, Tubb2b,
Tubb3, Tubb4a, Tubb4b, Tubb5, Tubb6, Tubd1, Tube1, Tubg1, Tubg2, Tubgcp2, Tubgcp3, Tubgcp4, Tubgcp5, Tubgcp6, Tufm, Tuft1, Tulp1, Tulp2, Tulp3, Tulp4, Tunar, Tusc1, Tusc2, Tusc3, Tut1,
Tut4, Tut7, Tvp23a, Tvp23b, Twf1, Twf2, Twist1, Twnk, Twsg1, Txk, Txlna, Txlnb, Txlng, Txn1, Txn2, Txndc11, Txndc12, Txndc15, Txndc16, Txndc17, Txndc5, Txndc9, Txnip, Txnl1, Txnl4a,
Txnl4b, Txnrd1, Txnrd2, Txnrd3, Tymp, Tyms, Tyr, Tyro3, Tyrobp, Tysnd1, Tyw1, Tyw2, Tyw3, Tyw5, Tzmp1, U2af1, U2af1l4, U2af2, U2surp, U90926, Uaca, Uap1, Uap1l1, Uba1, Uba2,
Uba3, Uba5, Uba52, Uba6, Uba7, Ubac1, Ubac2, Ubald1, Ubald2, Ubap1, Ubap1l, Ubap2, Ubap2l, Ubash3a, Ubash3b, Ubb, Ubc, Ube2a, Ube2b, Ube2c, Ube2d1, Ube2d2a, Ube2d2b, Ube2d3, Ube2e1,
Ube2e2, Ube2e3, Ube2f, Ube2fb, Ube2g1, Ube2g2, Ube2h, Ube2i, Ube2j1, Ube2j2, Ube2k, Ube2l3, Ube2l6, Ube2m, Ube2n, Ube2o, Ube2q1, Ube2q2, Ube2q2l, Ube2ql1, Ube2r2, Ube2s, Ube2t, Ube2v1, Ube2v2,
Ube2w, Ube2z, Ube3a, Ube3b, Ube3c, Ube3d, Ube4a, Ube4b, Ubfd1, Ubiad1, Ubl3, Ubl4a, Ubl5, Ubl7, Ublcp1, Ubn1, Ubn2, Ubox5, Ubp1, Ubqln1, Ubqln2, Ubqln4, Ubr1, Ubr2, Ubr3,
Ubr4, Ubr5, Ubr7, Ubtd1, Ubtd2, Ubxn1, Ubxn10, Ubxn11, Ubxn2a, Ubxn2b, Ubxn4, Ubxn6, Ubxn7, Ubxn8, Uchl1, Uchl3, Uchl4, Uchl5, Uck1, Uck2, Uckl1, Ucma, Ucn, Ucn3, Ucp1,
Ucp2, Ucp3, Uevld, Ufc1, Ufd1, Ufl1, Ufm1, Ufsp1, Ufsp2, Ugcg, Ugdh, Uggt1, Uggt2, Ugp2, Ugt1a1, Ugt1a10, Ugt1a2, Ugt1a6a, Ugt1a6b, Ugt2b36, Ugt8a, Uhmk1, Uhrf1, Uhrf2, Uimc1,
Ulbp1, Ulk1, Ulk2, Ulk3, Ulk4, Umad1, Umps, Unc119, Unc119b, Unc13a, Unc13b, Unc13d, Unc45a, Unc45b, Unc50, Unc5a, Unc5b, Unc5c, Unc5cl, Unc5d, Unc79, Unc80, Unc93b1, Uncx, Ung,
Unk, Unkl, Uox, Upb1, Upf1, Upf2, Upf3a, Upf3b, Upk1a, Upk1b, Upk2, Upk3a, Upk3bl, Upp1, Upp2, Uprt, Uqcc1, Uqcc2, Uqcc3, Uqcc4, Uqcc5, Uqcc6, Uqcr10, Uqcr11, Uqcrb,
Uqcrc1, Uqcrc2, Uqcrfs1, Uqcrh, Uqcrq, Urad, Urah, Urb1, Urb2, Urgcp, Uri1, Urm1, Urod, Uros, Usb1, Use1, Usf1, Usf2, Usf3, Ush1c, Ush1g, Ush2a, Ushbp1, Uso1, Usp1,
Usp10, Usp11, Usp12, Usp13, Usp14, Usp15, Usp16, Usp17lb, Usp17le, Usp18, Usp19, Usp2, Usp20, Usp21, Usp22, Usp24, Usp25, Usp27x, Usp28, Usp29, Usp3, Usp30, Usp31, Usp32, Usp33,
Usp34, Usp35, Usp36, Usp37, Usp38, Usp39, Usp4, Usp40, Usp42, Usp43, Usp45, Usp46, Usp47, Usp48, Usp49, Usp5, Usp50, Usp53, Usp54, Usp6nl, Usp8, Usp9x, Uspl1, Ust, Utf1,
Utp11, Utp14a, Utp14b, Utp15, Utp18, Utp20, Utp23, Utp25, Utp3, Utp4, Utp6, Uts2b, Uts2r, Uty, Uvrag, Uvssa, Uxs1, Uxt, Vac14, Vamp1, Vamp2, Vamp3, Vamp4, Vamp5, Vamp8,
Vamp9, Vangl1, Vangl2, Vapa, Vapb, Vars1, Vars2, Vash1, Vash2, Vasn, Vasp, Vat1, Vat1l, Vav1, Vav2, Vav3, Vax1, Vax2, Vbp1, Vcam1, Vcan, Vcf1, Vcf2, Vcl, Vcp,
Vcpip1, Vcpkmt, Vdac1, Vdac2, Vdac3, Vdr, Vegfa, Vegfb, Vegfc, Vegfd, Veph1, Vezf1, Vezt, Vgf, Vgll1, Vgll2, Vgll3, Vgll4, Vhl, Vil1, Vill, Vim, Vipas39, Vipr1, Vipr2,
Virma, Vkorc1, Vkorc1l1, Vldlr, Vma12, Vma21, Vma22, Vmac, Vmn1r1, Vmn1r179, Vmn1r18, Vmn1r181, Vmn1r201, Vmn1r211, Vmn1r212, Vmn1r229, Vmn1r234, Vmn1r236, Vmn1r34, Vmn1r4, Vmn1r49, Vmn1r57, Vmn1r64, Vmn1r65, Vmn1r69,
Vmn1r74, Vmn1r77, Vmn1r83, Vmn1r85, Vmn1r87, Vmn1r88, Vmn2r100, Vmn2r110, Vmn2r112, Vmn2r114, Vmn2r116, Vmn2r118, Vmn2r15, Vmn2r24, Vmn2r69, Vmn2r76, Vmn2r80, Vmn2r82, Vmn2r84, Vmn2r88, Vmn2r91, Vmn2r93, Vmo1, Vmp1, Vnn3,
Vopp1, Vpreb1a, Vpreb3, Vps11, Vps13a, Vps13b, Vps13c, Vps13d, Vps16, Vps18, Vps25, Vps26a, Vps26b, Vps26c, Vps28, Vps29, Vps33a, Vps33b, Vps35, Vps35l, Vps36, Vps37a, Vps37b, Vps37c, Vps37d,
Vps39, Vps41, Vps45, Vps4a, Vps4b, Vps50, Vps51, Vps52, Vps53, Vps54, Vps72, Vps8, Vps9d1, Vrk1, Vrk2, Vrk3, Vrtn, Vsig10, Vsig2, Vsig8, Vsir, Vsnl1, Vstm2a, Vstm2b, Vstm4,
Vstm5, Vsx1, Vsx2, Vta1, Vti1a, Vti1b, Vtn, Vwa1, Vwa2, Vwa3a, Vwa3b, Vwa5a, Vwa5b1, Vwa5b2, Vwa7, Vwa8, Vwc2, Vwc2l, Vwce, Vwf, Wac, Wap, Wapl, Wars1, Wars2,
Was, Wasf1, Wasf2, Washc1, Washc2, Washc3, Washc4, Washc5, Wasl, Wbp1, Wbp11, Wbp1l, Wbp2, Wbp2nl, Wbp4, Wdcp, Wdfy1, Wdfy2, Wdfy3, Wdfy4, Wdhd1, Wdpcp, Wdr1, Wdr11, Wdr12,
Wdr13, Wdr17, Wdr18, Wdr19, Wdr24, Wdr25, Wdr26, Wdr3, Wdr31, Wdr33, Wdr35, Wdr36, Wdr37, Wdr38, Wdr4, Wdr41, Wdr43, Wdr44, Wdr45, Wdr45b, Wdr46, Wdr47, Wdr48, Wdr5, Wdr53,
Wdr54, Wdr55, Wdr59, Wdr5b, Wdr6, Wdr62, Wdr64, Wdr7, Wdr70, Wdr72, Wdr73, Wdr74, Wdr75, Wdr76, Wdr77, Wdr81, Wdr82, Wdr83, Wdr83os, Wdr86, Wdr89, Wdr90, Wdr91, Wdr93, Wdr95,
Wdsub1, Wdtc1, Wee1, Wee2, Wfdc1, Wfdc10, Wfdc11, Wfdc12, Wfdc15b, Wfdc16, Wfdc17, Wfdc2, Wfdc21, Wfdc3, Wfdc9, Wfikkn1, Wfikkn2, Wfs1, Whamm, Whr1, Whrn, Wif1, Wipf1, Wipf2, Wipf3,
Wipi1, Wipi2, Wiz, Wls, Wnk1, Wnk2, Wnk4, Wnt1, Wnt10a, Wnt10b, Wnt11, Wnt16, Wnt2, Wnt2b, Wnt3, Wnt3a, Wnt4, Wnt5a, Wnt5b, Wnt6, Wnt7a, Wnt7b, Wnt8a, Wnt9a, Wnt9b,
Wrap53, Wrap73, Wrn, Wrnip1, Wsb1, Wsb2, Wscd1, Wscd2, Wtap, Wtip, Wwc1, Wwc2, Wwox, Wwp1, Wwp2, Wwtr1, Xab2, Xaf1, Xbp1, Xcl1, Xdh, Xiap, Xirp1, Xk, Xkr4,
Xkr5, Xkr6, Xkr7, Xkr8, Xkrx, Xlr3b, Xlr4a, Xlr4b, Xlr4c, Xndc1, Xntrpc, Xpa, Xpc, Xpnpep1, Xpnpep2, Xpnpep3, Xpo1, Xpo4, Xpo5, Xpo6, Xpo7, Xpot, Xpr1, Xrcc1, Xrcc2,
Xrcc3, Xrcc4, Xrcc5, Xrcc6, Xrn1, Xrn2, Xrra1, Xtbd1, Xxylt1, Xylt1, Xylt2, Yae1d1, Yaf2, Yap1, Yars1, Yars2, Ybx1, Ybx2, Ybx3, Ydjc, Yeats2, Yeats4, Yes1, Yif1a, Yif1b,
Yipf1, Yipf2, Yipf3, Yipf4, Yipf5, Yipf6, Yipf7, Yjefn3, Yju2, Yju2b, Ykt6, Ylpm1, Yme1l1, Yod1, Ypel1, Ypel2, Ypel3, Ypel4, Ypel5, Yrdc, Ythdc1, Ythdc2, Ythdf1, Ythdf2, Ythdf3,
Ywhab, Ywhae, Ywhag, Ywhah, Ywhaq, Ywhaz, Yy1, Yy2, Zan, Zap70, Zar1, Zbbx, Zbed3, Zbed4, Zbed6, Zbp1, Zbtb1, Zbtb10, Zbtb11, Zbtb12, Zbtb14, Zbtb16, Zbtb17, Zbtb18, Zbtb2,
Zbtb20, Zbtb21, Zbtb22, Zbtb24, Zbtb25, Zbtb26, Zbtb3, Zbtb32, Zbtb33, Zbtb34, Zbtb35, Zbtb37, Zbtb38, Zbtb39, Zbtb4, Zbtb40, Zbtb41, Zbtb42, Zbtb43, Zbtb44, Zbtb45, Zbtb46, Zbtb47, Zbtb48, Zbtb49,
Zbtb5, Zbtb6, Zbtb7a, Zbtb7b, Zbtb7c, Zbtb8a, Zbtb8b, Zbtb8os, Zbtb9, Zc2hc1a, Zc2hc1c, Zc3h10, Zc3h11a, Zc3h11d, Zc3h12a, Zc3h12b, Zc3h12c, Zc3h12d, Zc3h13, Zc3h14, Zc3h15, Zc3h18, Zc3h3, Zc3h4, Zc3h6,
Zc3h7a, Zc3h8, Zc3hav1, Zc3hav1l, Zc3hc1, Zc4h2, Zcchc10, Zcchc14, Zcchc17, Zcchc18, Zcchc2, Zcchc24, Zcchc4, Zcchc7, Zcchc8, Zcchc9, Zcrb1, Zcwpw1, Zdbf2, Zdhhc1, Zdhhc12, Zdhhc13, Zdhhc14, Zdhhc15, Zdhhc16,
Zdhhc17, Zdhhc18, Zdhhc19, Zdhhc2, Zdhhc20, Zdhhc21, Zdhhc23, Zdhhc24, Zdhhc3, Zdhhc4, Zdhhc5, Zdhhc6, Zdhhc7, Zdhhc8, Zdhhc9, Zeb1, Zeb2, Zer1, Zfand1, Zfand2a, Zfand2b, Zfand3, Zfand4, Zfand5, Zfand6,
Zfas1, Zfat, Zfc3h1, Zfhx2, Zfhx3, Zfhx4, Zfp1, Zfp1003, Zfp1004, Zfp1006, Zfp1007, Zfp1008, Zfp101, Zfp105, Zfp106, Zfp109, Zfp11, Zfp110, Zfp111, Zfp112, Zfp113, Zfp114, Zfp119a, Zfp119b, Zfp12,
Zfp120, Zfp128, Zfp13, Zfp14, Zfp141, Zfp142, Zfp143, Zfp146, Zfp148, Zfp157, Zfp160, Zfp169, Zfp174, Zfp180, Zfp182, Zfp184, Zfp185, Zfp189, Zfp2, Zfp202, Zfp207, Zfp212, Zfp213, Zfp217, Zfp219,
Zfp229, Zfp235, Zfp236, Zfp239, Zfp24, Zfp248, Zfp251, Zfp26, Zfp260, Zfp263, Zfp266, Zfp267, Zfp268, Zfp27, Zfp273, Zfp275, Zfp276, Zfp277, Zfp28, Zfp280b, Zfp280c, Zfp280d, Zfp281, Zfp282, Zfp286,
Zfp287, Zfp292, Zfp296, Zfp3, Zfp30, Zfp300, Zfp316, Zfp318, Zfp319, Zfp322a, Zfp324, Zfp326, Zfp329, Zfp334, Zfp335, Zfp341, Zfp345, Zfp346, Zfp35, Zfp354a, Zfp354b, Zfp354c, Zfp358, Zfp36, Zfp362,
Zfp365, Zfp366, Zfp367, Zfp369, Zfp36l1, Zfp36l2, Zfp37, Zfp382, Zfp383, Zfp384, Zfp385a, Zfp385b, Zfp385c, Zfp386, Zfp39, Zfp395, Zfp397, Zfp398, Zfp40, Zfp407, Zfp408, Zfp41, Zfp410, Zfp414, Zfp418,
Zfp420, Zfp422, Zfp423, Zfp426, Zfp428, Zfp429, Zfp438, Zfp442, Zfp444, Zfp446, Zfp449, Zfp451, Zfp454, Zfp455, Zfp456, Zfp457, Zfp458, Zfp459, Zfp46, Zfp462, Zfp467, Zfp472, Zfp473, Zfp474, Zfp488,
Zfp493, Zfp503, Zfp507, Zfp51, Zfp511, Zfp512, Zfp512b, Zfp513, Zfp516, Zfp518a, Zfp518b, Zfp52, Zfp521, Zfp523, Zfp524, Zfp526, Zfp53, Zfp532, Zfp536, Zfp54, Zfp541, Zfp551, Zfp553, Zfp558, Zfp560,
Zfp563, Zfp566, Zfp568, Zfp57, Zfp574, Zfp575, Zfp579, Zfp58, Zfp580, Zfp583, Zfp592, Zfp593, Zfp595, Zfp597, Zfp598, Zfp599, Zfp60, Zfp605, Zfp606, Zfp607a, Zfp607b, Zfp608, Zfp609, Zfp61, Zfp612,
Zfp616, Zfp617, Zfp618, Zfp619, Zfp62, Zfp622, Zfp623, Zfp628, Zfp629, Zfp637, Zfp638, Zfp639, Zfp64, Zfp641, Zfp644, Zfp646, Zfp648, Zfp65, Zfp652, Zfp653, Zfp654, Zfp655, Zfp658, Zfp661, Zfp663,
Zfp664, Zfp667, Zfp668, Zfp672, Zfp677, Zfp68, Zfp683, Zfp687, Zfp688, Zfp689, Zfp69, Zfp691, Zfp692, Zfp696, Zfp697, Zfp7, Zfp703, Zfp704, Zfp706, Zfp707, Zfp708, Zfp709, Zfp710, Zfp711, Zfp712,
Zfp715, Zfp719, Zfp72, Zfp729a, Zfp729b, Zfp738, Zfp74, Zfp740, Zfp746, Zfp747, Zfp747l1, Zfp748, Zfp750, Zfp758, Zfp759, Zfp760, Zfp763, Zfp764, Zfp764l1, Zfp768, Zfp770, Zfp771, Zfp772, Zfp773, Zfp777,
Zfp781a, Zfp784, Zfp786, Zfp787, Zfp788, Zfp790, Zfp791, Zfp799, Zfp800, Zfp804a, Zfp804b, Zfp808, Zfp809, Zfp81, Zfp810, Zfp819, Zfp82, Zfp820, Zfp821, Zfp825, Zfp827, Zfp830, Zfp831, Zfp839, Zfp84,
Zfp846, Zfp85, Zfp850, Zfp853, Zfp865, Zfp866, Zfp867, Zfp868, Zfp87, Zfp870, Zfp871, Zfp872, Zfp874a, Zfp874b, Zfp879, Zfp882, Zfp9, Zfp90, Zfp91, Zfp92, Zfp93, Zfp930, Zfp931, Zfp932, Zfp933,
Zfp935, Zfp936, Zfp937, Zfp938, Zfp94, Zfp940, Zfp941, Zfp942, Zfp943, Zfp944, Zfp945, Zfp946, Zfp947, Zfp948, Zfp949, Zfp950, Zfp951, Zfp952, Zfp953, Zfp954, Zfp956, Zfp957, Zfp958, Zfp959, Zfp960,
Zfp961, Zfp963, Zfp964, Zfp971, Zfp972, Zfp974, Zfp975, Zfp976, Zfp981, Zfp982, Zfp983, Zfp984, Zfp988, Zfp989, Zfp994, Zfp995, Zfp998, Zfpl1, Zfpm1, Zfpm2, Zfr, Zfr2, Zfx, Zfyve1, Zfyve16,
Zfyve19, Zfyve21, Zfyve26, Zfyve27, Zfyve28, Zfyve9, Zglp1, Zgpat, Zgrf1, Zhx1, Zhx2, Zhx3, Zic1, Zic3, Zic4, Zic5, Zik1, Zim1, Zkscan1, Zkscan14, Zkscan16, Zkscan17, Zkscan2, Zkscan3, Zkscan4,
Zkscan5, Zkscan6, Zkscan8, Zmat1, Zmat2, Zmat3, Zmat4, Zmat5, Zmiz1, Zmiz2, Zmpste24, Zmym1, Zmym2, Zmym3, Zmym4, Zmym5, Zmym6, Zmynd10, Zmynd11, Zmynd12, Zmynd15, Zmynd19, Zmynd8, Znfx1, Zng1,
Znhit1, Znhit2, Znhit3, Znhit6, Znrd2, Znrf1, Znrf2, Znrf3, Znrf4, Zp1, Zp3, Zp3r, Zpbp, Zpbp2, Zpld1, Zpld2, Zpr1, Zranb1, Zranb2, Zranb3, Zrsr2, Zrsr2-ps1, Zscan10, Zscan12, Zscan2,
Zscan20, Zscan21, Zscan22, Zscan25, Zscan26, Zscan29, Zswim1, Zswim2, Zswim3, Zswim4, Zswim5, Zswim6, Zswim7, Zswim8, Zswim9, Zup1, Zw10, Zwilch, Zwint, Zxdc, Zyg11a, Zyg11b, Zyx, Zzef1, Zzz3
